Calcium-activated potassium channel KCa4.1 (KCNT1)
Therapeutic Target Database, clinical trial target

Gene: KCNT1
Synonyms: Potassium channel subfamily T member 1; KIAA1422; KCa4.1
Class: Voltage-gated ion channel
Function: Outwardly rectifying potassium channel subunit that may coassemble with other Slo-type channel subunits. Activated by high intracellular sodium or chloride levels. Activated upon stimulation of G-protein coupled receptors, such as CHRM1 and GRIA1. May be regulated by calcium in the absence of sodium ions (in vitro) (By similarity).

Drugs by highest clinical status
Phase 2: phorbol 12-myristate 13-acetate (activator)
Investigative: iberiotoxin (inhibitor); [14C]TEA (blocker (channel blocker))
